Relations of Homo sapiens HS3ST4 in MSigDB transcription factor motif sets, through Pathway Commons

HS3ST4 has its expression controlled by EBF2; FOXD1; GATA1; GFI1; HSF2; NF1; NHLH1; OR5I1; PAX4; POU2F1; POU3F1; POU3F2; REPIN1; TCF3; TFAP4.